# alcohol-forming long-chain fatty acyl-CoA reductase (NADP+) activity

Organism: Macaca mulatta
Source: Gene Ontology annotations
Aspect: molecular function
Evidence codes: IEA electronic annotation

Catalysis of the reaction: a long-chain fatty acyl-CoA + 2 H+ + 2 NADPH = a long-chain primary fatty alcohol + CoA + 2 NADP+. A long-chain fatty acid has an aliphatic tail containing 13 to 22 carbons.

Genes annotated directly (2):
- FAR1 (fatty acyl-CoA reductase 1): enables, IEA
- FAR2 (fatty acyl-CoA reductase 2): enables, IEA

Identifier: GO:0102965
Parent terms: is a oxidoreductase activity, acting on the aldehyde or oxo group of donors, NAD or NADP as acceptor
